Organism: Homo sapiens
Source: ChEA3 tissue library, urinary
Content: genes co-expressed with the factor in samples of this tissue

Co-expressed genes (300):
PERP, GPR15LG, SPDEF, NANOGP9, CAMP, SERPINB5, IL20RA, DSC3, SCGB2A1, KRT6A, SCGB1D4, GU182355.5, KLK14, IFNGR1, IVL, NOD2, SCGB2A2, GJB6, KIR3DP1, HTR2C, DLX6, HMGB3P8, GLUL, BEX5, RP11-790I12.6,
KIR2DL5A, TMPRSS11E, IL20RB, SDR16C5, KIR2DS3, TAS2R38, KIR2DL5B, GU182360.3, FOXA2, RAB27B, MAOA, KLF5, VSTM2L, AQP5, PNLIPRP3, ESR1, HDGFP1, IRF6, CBY2, S100A14, F11R, SLC44A5, GPR87, KRT17, CYP4F22,
EYA2, HORMAD1, KRT16, IGFL2, CASP14, TNS4, SLC39A6, TMEM63C, MROH2A, PGM2, NWD2, GM2A, FXYD3, MZT1P2, NDFIP2, HOPX, RP11-545J16.1, MMP28, FANCE, ABHD5, RIOK3, ADGRF4, RP11-544M22.13, EN1, A2ML1,
RAB25, RP11-314A15.3, GNGT1, SMIM22, GLULP5, RP11-1267H10.4, PKP1, GJB3, WIF1, S100A11, PEX19, CPLX2, SDCBP2, RP11-550F7.1, SLC10A6, SLCO1B3, GJB5, ARL4A, ALOX15B, ANXA8, TRIM29, GAGE12C, GAGE12D, EPGN, BEST2,
RP11-793H4.1, PPP1R14C, DEDD, DSG2, TMEM79, HEBP2, KRTAP4-1, LEFTY1, CCN6, DSG3, CHMP4C, GNA15, DEFB126, LAD1, EGFR, RP1-20N18.10, RHEBP2, CCDC68, GPD2, CHST2, KIR2DP1, KRTCAP3, AHNAK2, NECTIN4, POF1B,
SLC15A5, UPK3BL1, TREM1, FGFBP1, DEFB4A, KRT14, RP11-704M14.2, CAPNS2, GU182352.6, ALOXE3, FABP5, KIR2DL2, PKP3, CERS3, AC093162.5, CREB3L4, DQX1, CTAGE15, PDCD4, DTNA, TAGLN2, RP11-344N17.3, SDC1, GJB2, SESN1,
IL1R2, PI4K2B, COPA, TGIF2LY, C19orf33, N4BP1, RPSAP71, AC007136.1, ABCA12, COL4A6, ANXA8L1, TFF3, AC096582.9, HNRNPA1P33, NCSTN, CMKLR2, SOHLH1, RAET1L, HK1, ITGB4, CLMB, KRT16P3, DCST2, UGT2B11, PPL,
KIR3DL2, H2BW1, TGM1, PRELID3B, KRT20, CCNA1, METAP1, HOXC13, ZNF773, KRT6B, LYPD3, NIPAL4, B3GNT5, COL17A1, IL38, CDKN2B, GAGE12H, CSTB, GRHL3, REEP4, VCY, VCY1B, FAM3D, B4GALT3, TUT7,
TOMM40L, C1orf74, ITGA6, S100A2, GLYATL2, ALDH3B2, AVPI1, CYP2J2, TREML3P, GPSM2, CFAP144P1, FERMT1, CSTA, IL1A, CLCA2, XKRX, PCDHB6, IGSF9, RP11-48O20.5, FABP5P7, NCK1, KRT9, VPS4B, GAST, LRRC1,
RP11-83M16.4, DNAJC19P3, WFDC5, SLC38A1, NBPF6, KHNYN, BATF, IGFL1P1, AC004951.5, VANGL1, ZBTB7B, NSG1, ROS1, PROSER1, SPRR1B, ALG1L1P, SLC1A5, OLAH, SGPP2, SFN, PPP1R13L, FCRLB, TNNT3, PGR, ARL14,
PRR15, SLC38A2, TP63, RP11-10E6.1, AMMECR1, MT1B, SHC1, ESRP1, SHLD2P3, OR7A1P, PTK6, ARL8B, IL22RA2, TMEM43, PLA2G4D, IGHV1OR15-6, SACK1B, APH1A, ELAPOR1, CTD-3199J23.6, CHCHD7, MRGPRX3, AC006014.7, TMBIM1, HTR7,
CLIC3, PGLYRP4, RP11-618I10.3, PGBDF, TREML4, USP21, CYB5R1, RNF39, C1orf116, SLC46A2, IL36RN, KRT17P3, RP11-566K19.11, ERVV-1, SLAMF9, TPBG, CYP2R1, HACD2, CD109, PHLDA3, KRT76, SLCO6A1, STK24, TLR2, TRMT6

Transcription factor: DLX5 (distal-less homeobox 5)
